GO term: regulation of appetite
Species: Macaca mulatta
Database: Gene Ontology annotations
Description: Any process which modulates appetite, the desire or physical craving for food.
Identifier: GO:0032098
Parent terms: is a regulation of biological quality; part of response to nutrient levels
Child terms with annotated genes: negative regulation of appetite (12); positive regulation of appetite (5)
Aspect: biological process
Evidence codes: IEA electronic annotation

Genes annotated directly: involved in, IEA (7):
- AGRP (agouti related neuropeptide)
- CHRNA3 (cholinergic receptor nicotinic alpha 3 subunit)
- CHRNB4 (cholinergic receptor nicotinic beta 4 subunit)
- HTR2C (5-hydroxytryptamine receptor 2C)
- HTR4 (5-hydroxytryptamine receptor 4)
- PTER (phosphotriesterase related)
- SCT (secretin)

Further genes annotated to more specific terms (16):
- ADCY3 (adenylate cyclase 3)
- BBS2 (Bardet-Biedl syndrome 2)
- BBS4 (Bardet-Biedl syndrome 4)
- CARTPT (CART prepropeptide)
- GDF15 (growth differentiation factor 15)
- GFRAL (GDNF family receptor alpha like)
- GHRL (ghrelin and obestatin prepropeptide)
- GHSR (growth hormone secretagogue receptor)
- GPR45 (G protein-coupled receptor 45)
- LEP (leptin)
- MC4R (melanocortin 4 receptor)
- MKKS (MKKS centrosomal shuttling protein)
- NENF (neudesin neurotrophic factor)
- NPY (neuropeptide Y)
- OR4M1 (olfactory receptor, family 4, subfamily M, member 1)
- PPARA (peroxisome proliferator activated receptor alpha)
